Organism: Escherichia coli K-12
Source: Gene Ontology annotations
Aspect: molecular function
Evidence codes: IBA biological aspect of ancestor; IDA direct assay; IEA electronic annotation

Genes annotated directly (3):
- pphA (phosphoprotein phosphatase 1): enables, IBA
- pphB (phosphoprotein phosphatase 2): enables, IBA
- apaH (diadenosine tetraphosphatase): enables, IDA PMID:2986688; IDA PMID:6317672; IEA; IBA

GO term: bis(5'-nucleosyl)-tetraphosphatase (symmetrical) activity
Catalysis of the reaction: P(1),P(4)-bis(5'-adenosyl) tetraphosphate + H2O = 2 ADP + 2 H+.
Identifier: GO:0008803
Parent terms: is a bis(5'-nucleosyl)-tetraphosphatase activity
